microRNA set: cholesterol biosynthetic process via desmosterol (GO:0033489)
Species: Rattus norvegicus
Database: miEAA, GO Annotations indirect mature

microRNAs (1):
rno-miR-7a-5p
